RP5-991G20.1
Homo sapiens, miEAA, NPInter mature

microRNAs (11):
- hsa-miR-106a-3p
- hsa-miR-154-3p
- hsa-miR-199a-5p
- hsa-miR-199b-5p
- hsa-miR-205-5p
- hsa-miR-219a-5p
- hsa-miR-376a-3p
- hsa-miR-376b-3p
- hsa-miR-4782-5p
- hsa-miR-487a-3p
- hsa-miR-758-3p
